Organism: Arabidopsis thaliana
Source: Gene Ontology annotations
Aspect: molecular function
Evidence codes: IEA electronic annotation

Genes annotated directly (1):
- AT3G20390 (endoribonuclease L-PSP family protein): enables, IEA

GO term: 2-iminobutanoate/2-iminopropanoate deaminase activity
Catalyzes the hydrolytic deamination of imine intermediates formed by several types of pyridoxal-5'-phosphate-dependent dehydratases, such as EC 4.3.1.19 and EC 4.3.1.17.
Identifier: GO:0120241
Parent terms: is a deaminase activity
Child terms with annotated genes: 2-iminobutanoate deaminase activity (1); 2-iminopropanoate deaminase activity (1)
